Organism: Homo sapiens
Source: DSigDB
Evidence: PubChem bioassay activity

Targets (5):
- TDP1 (tyrosyl-DNA phosphodiesterase 1): Potency 1.0 uM; Potency 1.122 uM
- ALDH1A1 (aldehyde dehydrogenase 1 family member A1): Potency 15.8489 uM
- MITF (melanocyte inducing transcription factor)
- MAPT (microtubule associated protein tau): Potency 14.1254 uM
- STK33 (serine/threonine kinase 33)

Compound: LY 83583
